endolysosome membrane
Xenopus laevis, Gene Ontology annotations

The lipid bilayer surrounding an endolysosome. An endolysosome is a transient hybrid organelle formed by fusion of a late endosome with a lysosome.

Identifier: GO:0036020
Synonyms: endolysosomal membrane
Parent terms: is a lysosomal membrane; is a endosome membrane; part of endolysosome
Aspect: cellular component
Evidence codes: ISS sequence or structural similarity

Genes annotated directly (1):
- slc15a4.L (solute carrier family 15 member 4 L homeolog): located in, ISS
